Gene list: PMC5987482-12864 2018 4810 MOESM6 ESM.xlsx-comb NonRisk up-Unnamed 23
Species: Homo sapiens
Database: Enrichr library Rummagene signatures
Study: PMC5987482
Set type: gene sets mined from supplementary tables of open-access papers
Resource: https://rummagene.com/

Labelled up (1698):
FIG4, RAB6D, NCKIPSD, MTIF2, SMIM13, WDR46, TRPM1, CD44, SLC39A9, RBM19, SIGMAR1, VDAC2, SRP68, SIPA1L2, FLNB, RUFY3, FAM151B, BMP8B, ATP6V0A2, CCN2, NEDD8, POLR1F, TOMM22, TM7SF3, SYNCRIP,
KCTD21, TRMT13, LYPLAL1, SLC9B2, NUCLEOLIN, PI4K2A, NEDD1, IGFBP5, AHSA1, CRELD2, LRFN4, HCN1, LRR1, MAPK1, RPL36AL, ANAPC5, RCN3, NCBP2, PTCHD4, GSTM2, S100A9, TWF1, ERRFI1, TAP2, ZNG1F,
ARID3B, ZNF592, CNTN1, NKAIN2, SYNPO, HERC4, CSNK2A1, EIF3M, EIF1, TRA2A, KRT6A, DGCR8, DBF4, RDH11, NR2F6, GPR50, EP300, ZBTB2, TMEM184B, HEPACAM, SHMT2, SLC26A2, CCDC71L, EFNB2, ABCA13,
FARSA, AGR2, ST8SIA4, CTNNB1, ANKRD40, AXL, AKAP7, RPS28, RPLP0P6, USP25, RAB42, GNPNAT1, CLIP4, UBE2Q1, PARS2, UCKL1, BAG5, FASTKD1, KLHL29, CYRIB, TLL2, PDS5A, MGAT2, PLEKHO1, EGR1,
DCTN4, CDC25A, SPAG8, DNAJB12, GADD45GIP1, SLC22A17, JPT1, KRT75, RBM14, EPHB1, PAMR1, LIMK1, ALPG, HCN3, VMAC, PRMT6, AMD1, ZNHIT1, STARD7, YY1AP1, G3BP1, PFN2, SLC25A3, SART3, SPRR2G,
IVD, PDSS2, HSPA4, NAP1L2, RHOG, ISY1-RAB43, CHURC1, INHBE, KIN, ARG2, EBAG9, TRPC5, PLOD3, VASH1, ATXN1L, DUS2, RPLP0, BCL9, PDE12, ORC2, SMOX, DDT, GMPS, NUAK2, UPP1,
DCUN1D1, THAP1, GLUD2, FAM53C, DDAH1, COX20, ZNF574, HSPD1, NCBP2L, SNRNP48, TBC1D7, CSNK2A3, CDKN2A, POU6F1, PLIN5, KDM5C, KPNA2, WDR41, NEFL, GRSF1, CXXC5, SEC11C, TRAPPC12, ZSCAN2, POLR3GL,
DDX6, MICAL2, SNCA, AATF, FTH1, COCH, CLPTM1L, PTRH2, UTP11, ZNF335, CDC123, UBAP2, TRIM13, LARP1, KLHL17, USP41P, TRIB2, SRRM4, MAPKAPK5, MRFAP1L1, DRAM1, GPI, MMP9, TUBB2A, RPS4X,
DNAJC3, SGMS2, NXPE3, PNPT1, ZNF408, PPP6R1, ARF6, MRPL52, HECTD1, ARL5B, FGB, IKZF5, PANX1, MRPL10, NCKAP5L, NKX2-8, PCBD1, CHCHD7, TATDN2, CAST, NIFK, DCTN1, PTTG1, CASP7, LMOD1,
MYG1, SFT2D1, GPHRA, CDKN2B, TYW1, ATF4, VCPKMT, HBEGF, ZFP36L2, SENP3, BRMS1, KMO, SLC27A4, PDCD11, CFAP69, PSMC5, PDE10A, ACTN4, ABCB5, RDH14, CERS1, PTGER3, EIF5B, RAB13, ZNF511,
ZYX, LURAP1, RHPN2P1, NSMAF, CHMP7, WSB1, GRN, STAT1, PUS3, SRPK1, TLCD4, SNCG, DRC2, RUVBL1, PCOLCE, SACM1L, ZP3, MIX23, HINT3, POM121, SPRR2A, KIAA2013, RRP8, TSSC4, GEMIN2,
SNAPIN, NDRG2, ACOXL, SLC22A5, KCTD6, KNSTRN, DNAJB9, VAX1, TAF5, MRTO4, UBE2E1, MVK, TMEM70, WDR36, PEX13, HOXD1, SOX2, SLC48A1, PROCR, ATP6V1E2, RAP1A, BABAM2, ENO1, NEU1, OTUD3,
PGRMC2, SAMD3, DNAJC2, PAN3, KIF1A, LRATD1, ZCCHC18, KLHL21, ZNF821, DNALI1, RPS12, KITLG, ANKH, RNF38, IK, FNTA, RASSF1, NUTM2D, TMEM186, COL7A1, MB21D2, SLC4A7, CNN3, TYW2, BSN,
SETD3, KCTD3, YARS1, VWA8, WASHC2C, RFXANK, UQCRFS1P1, SLC66A3, TUBA1C, AGPAT2, PHF23, NACA, PPP2R2A, CCNYL1, ATP8B2, TRIM62, PFAS, PERP, KHDRBS3, ZFX, FURIN, ACAD10, TMEM191C, ALKBH1, SMG8,
MRPS9, SLITRK4, UXS1, EXTL3, POGK, PKN2, ARPC4, TRERF1, ATXN1, RPS27A, CASC3, CPSF4, UNK, STN1, POM121B, UQCR10, BLMH, FABP5, SMAD3, PRCC, NOC2L, CEP104, LAMTOR1, GGNBP2, REV3L,
ZNF18, YRDC, RGMA, HEG1, ZNF551, SOX12, INPP1, SLIRP, KRTAP19-3, NUTM2E, ATP2A2, KCNQ2, MRPS24, TICAM2, EIF4ENIF1, NGDN, HMGN5, GPR135, FLVCR2, SERHL, ERP29, GORASP2, OSGIN2, SMAD7, DDIAS,
NDUFS6, UBR7, FBXW5, LRTOMT, RHOA, HSPB1, COL4A1, RPRM, PHACTR4, MATR3, UTP3, EIF4A1, FOXI3, MAF, NCDN, RTN4IP1, EEPD1, CPSF3, DENND4A, CLGN, DHRS7, SLC75A1, PRDX6, RPS8, TUFM,
PRKAA2, DYNLL2, OTUD5, SUPT16H, GPRIN3, HDAC8, RILPL2, WASF2, ZC3H10, ZC3HAV1L, SLC35E1, ZNG1C, PRICKLE2, TIPIN, FNIP1, ARHGAP8, CD68, TUBGCP6, MRPL2, OXCT1, IGFL2, GID4, RCOR1, CFAP418, COPG1,
RABEP1, CSDE1, SP2, ZCCHC4, LTB4R, PTGER2, RNF2, DDX39A, SFPQ, PDE4A, SNIP1, ALYREF, SOBP, ACOT1, DCP1B, ZNF622, FPGT-TNNI3K, PPRC1, CHORDC1, STK10, DAD1, NLE1, GOLT1A, CMPK1, LEAP2,
S100A6, CLN6, EIF1AX, ZNG1A, LIMS1, ARV1, KLB, EDARADD, XPO5, RASGRF2, RPL7A, ELAVL1, NOL11, HSD17B1, UTP14A, IFI27L2, DOK1, UEVLD, TAFA5, CCL28, TXK, ECE2, RAB9A, GAB4, ATP1B2,
RNF166, NME2P1, PELI2, RBFA, DHRS11, SLC46A1, SLC1A5, GPN3, INKA2, LOXL1, GMEB1, DNAJC30, CNGA1, ATXN3, GPAT4, STAMBP, CCND1, ZNF418, DFFA, SPOCK2, ICE1, RPL28, MORF4L1, EIF2AK2, FKBP1B,
DNAAF3, PTPRB, HOXB13, DNPEP, ANP32A, ZNF326, CGREF1, RHBDL2, SLC16A12, CCNYL2, BMP8A, MAN2A1, HOXA13, BECN1, ZZZ3, RBM3, TENT5C, CSNK1G1, CNPPD1, MNT, USP6NL, PIP4P1, RAB6A, ENAH, KIF4B,
TKT, ELMOD1, XRN1, SRPRB, KTN1, PANX2, TJP2, RORA, HDGF, FAH, ACIN1, ATF1, STON2, RYK, KIF23, KAT2A, ZC3H7B, HINFP, RPL4, CEP152, CLK4, NECAP1, GPAA1, UCHL3, UNG,
NUTM2G, RAB21, TRPV2, MGLL, BUD31, CYFIP2, HADHA, CHM, MMP13, CCNB1, NCAPG2, UBE2I, DTD2, ZEB1, INO80, RGS16, KRT18, SLC2A12, NFS1, ST3GAL4, FAM120C, CHSY1, MCM4, SURF6, LANCL1,
LSM2, HNMT, SMCR8, RPH3AL, METTL2A, TNNI3K, MAP4, RPL36A, SRSF5, RPS29, INTS11, TMEM87A, ACO1, ARSJ, TRMT10C, REEP6, RREB1, PABPC1, EIF4B, DDX24, HNRNPA1L2, ZCCHC7, ANP32CP, PEG10, RBPJ,
PXMP4, TRIP4, PTPN21, PDAP1, NDUFAF7, TARS3, MAPKAPK3, SPRR2B, PAWR, ELAC2, NSFL1C, ANAPC1, USP2, PLA2G4A, ZRANB3, KRT17, CRTAM, SLC35E2A, EIF3D, NCAPD2, IPO4, UBIAD1, NEIL2, BET1L, PLTP,
UBTF, EIF1AY, HHIP, STEAP1, SHC4, PPP4R3A, DMRT3, MESD, PDE6D, ETFDH, XPC, HYPK, IVNS1ABP, ABCC2, RAB1C, TTC27, YLPM1, SMARCAD1, ATXN7, ATG3, SIDT2, YOD1, TMEM94, SLC35E2B, QRICH2,
PTCH2, RPS10, CPSF6, GRK3, PPFIA1, UQCC4, HAUS3, ZBTB26, SETSIP, TRPM7, DGKQ, MNAT1, SELENOI, GON4L, IRAK1, TCP11L2, PAK2, EOLA1, KANSL1L, ZNF317, IRGM, TBC1D14, ISY1, SULF2, ARMC10,
ZSCAN5C, ANXA2R, OSGEP, MAFK, NUTM2B, FBXL18, POPDC3, CALD1, PHYKPL, MC1R, PAK1IP1, CDC42EP3, PAQR6, PAFAH1B1, FAF1, MOAP1, AP5S1, MREG, WEE1, ARHGEF39, MTHFD2, ZNF777, RHOB, TTLL5, TRIM37,
NME1-NME2, SIN3A, CDC42EP1, PWWP3B, RAE1, G3BP2, SAAL1, CCHCR1, SPRY1, PTPRF, BMS1, RTEL1, UBE2J2, GPHRB, MRPS35, PCGF2, CCT5, TSLIG3A, SLK, NDUFS2, PREB, FAM177A1, NEFM, PTK2, CCDC47,
CDCA5, GRB10, TAF5L, SFXN1, HIGD2A, MXD3, MRPL40, MT2A, ABHD17A, DHX37, COL1A1, KRT10, RRP15, FAM168A, SNRPD3, ISCA1, LSAMP, SRXN1, NHP2, EIF2B2, BRD1, PCGF3, NFKBIZ, RANBP1, NDUFAF3,
SMAGP, RIOK2, LTK, SGPP1, TIPARP, SND1, ACAP1, ATG14, REXO4, LDB3, KRT16, EPB41L4A, SMG5, PHF10, STAM, DKC1, KAT7, CPSF7, SUCLG2, AMPD2, CXCL6, SH3RF2, COA7, POLR3G, TEF,
ZIC2, LIPT1, EOLA2, SH3PXD2B, UBP1, COL4A3, TUSC2, PTP4A2, RPP38, THOC3, AASDHPPT, DNAJB4, GREP1, CNOT10, STARD3, CWC22, CDH24, RND3, ICMT, PDHA1, TMEM219, PTTG2, PROK2, TXNRD2, PNPLA2,
ZC3H8, MCRIP1, MBIP, ALAD, TMEM86B, BAG2, ARPC5L, HAUS4, FOS, REPIN1, SMG9, NOAZFP, PGGT1B, HNRNPA1L3, ABCF2-H2BK1, ASRGL1, PTPRJ, SLC25A14, KRTCAP2, RPUSD2, IGFL3, HTT, NLRX1, NFRKB, RNF113A,
PHC1, HERC1, PITPNA, KATNBL1, NLK, GTF3C2, TNFAIP8, GTPBP4, LARS2, TGFBI, FAM149B1, CCNT2, DNMBP, PCCA, DPF2, PDCD2, ARF3, AKAP8, PDCD2L, STK38L, SYPL1, EIF1B, RBMX, SLC35E3, FGFBP3,
ZNF618, NUDT9, SYNGR2, ARIH2, FOSL1, ESYT1, USP3, GLT8D2, KIAA0586, APBA2, CCNYL3, CNTD1, IDH3G, SSRP1, SSR3, ZBTB35, LPAR1, PDE11A, PBDC1, TMEM147, AGMO, TNFAIP1, LYAR, FBXO11, IPMK,
LDLRAD3, POP1, CELF2, HMBOX1, PSMC1, METTL1, L3HYPDH, POLR3H, RAB11FIP4, MFN1, TEX14, CSK, OSBPL10, NRG2, RBM14-RBM4, MOV10, KIF20A, ATOX1, RETSAT, LDHB, PBX1, GPBP1L1, PANK3, ATIC, USE1,
SLC16A10, SMARCC1, TMEM171, RNF26, RACK1, LSM11, MED14, ZGRF1, FABP5P3, RBMS2, UQCRFS1, FAM86B2, SNX15, CHRNB4, CKMT1A, DOK6, KRT6B, AK7, ITPR2, ARID1A, PPIL2, PEF1, CPEB3, SPRING1, ECHS1,
PUSL1, NUDT10, SBNO2, PNN, POLR2L, BCR, HOXD9, SMYD5, BAHD1, ZFP69, TRIM58, ORAI1, GIPC1, ARFGAP2, GMFB, SGK1, RHEBL1, LHX9, COQ3, PPA1, CSDC2, KPNA3, RHPN2, TDRD3, TTC1,
LEPROTL1, PITPNC1, NEK3, ELOA, AP4S1, RAD18, LPCAT3, RAB1B, MFAP1, ZNRF3, ZNF410, PLSCR1, BZW2, SUMO3, NUGGC, TRMT61A, MRPL15, KCNJ14, STAM2, UBLCP1, TIMM50, NUDT15, CPSF2, CDO1, DYNC1H1,
UBE2H, PDLIM3, HSP90AA4P, GTF2F1, WDR74, GLTP, POU2F3, UCK2, MTUS1, FKTN, GAP43, RPP25L, TUBGCP2, MYDGF, MTERF1, PWP1, CNTN4, PUS7, REEP4, AMOTL1, TUBD1, SPECC1, GAS2L3, ST13, PIERCE1,
CXCL5, CHRNE, NPM1, RARS1, GATM, FOXO3, MEIS1, MRPL19, DMWD, CHST1, IFI27, TTLL4, MAP3K2, PXDC1, ATPSCKMT, UBE3B, NUFIP1, LTV1, SLC33A1, FAM86B1, TPM1, DNAJB11, MCIDAS, GSPT2, PTTG3P,
POLM, MTMR4, DUSP14, GM2A, GPR176, CCN1, TSHZ2, METTL17, CCNJ, GFPT1, HTATSF1, VIM, NET1, SULT4A1, RNASEH1, TOMM70, CKB, ALDH1B1, NRIP3, IER3, CHMP3, ASXL2, OLIG2, ZDHHC18, FAM124A,
RBM25, GLUD1, TRAPPC6B, THEM6, CCDC117, PEMT, SPNS1, UBE3A, CACHD1, SLC22A15, AICDA, NANS, ZSCAN5DP, TMEM121B, RNF19A, MRTFA, DAZAP1, TOP1, SLC35A4, CLYBL, ENTPD6, ANXA2P2, S100A8, NSD1, DUSP7,
HARS2, MARK1, PRPF31, ZNF282, BLOC1S2, TRIM65, ZNF407, RPS26, CALCA, OTUD4, MIS18BP1, RPS26P11, NUTM2F, ALDH8A1, ZSCAN5A, MYO18A, OXSR1, MLXIP, PRMT5, RPS6KA5, GPATCH4, CABP4, PIK3R3, IFI44L, PLCL1,
DDX21, MGAT1, UBE2QL1, CCDC85B, BNIP2, PRKCD, SAA4, SKIC2, C1GALT1, COX10, BTBD6, NDC1, RPUSD4, MLLT6, ASNS, DHCR7, ZSCAN5B, SLC5A6, SYDE2, EPPK1, EXT1, ANXA2, LRRC41, MAML1, NAA30,
RNF31, GCH1, FIGNL1, MAPK1IP1L, FAT4, LHFPL6, EML6, LRSAM1, PSTK, ANKLE1, RPLP2, GLIS3, NT5C3A, ATP5MC2, ASPHD2, SLC12A8, NUDC, FST, EMP1, TOMT, MANEAL, NXF1, RAB6C, KIF1C, RBFOX2,
FKBP4, NOL6, RXRB, HSPA8, MC4R, HSPA5, RAI14, POM121C, BCL2L12, CSNK1G2, SPRR2E, DNAAF2, SP3, IMP4, ACTG1, SERPINA10, HSP90AA1, EMC7, PELI3, GFM1, ANAPC7, ABCF2, ASCC3, GALNT2, PHF7,
DDTL, CHST3, MAPK7, NOP58, GRIP1, PPP2R5C, SMYD3, SERPINH1, TVP23A, ZNF454, ALG3, CYB5R1, PPP2R5E, SAE1, PABPC3, FOXD2, NMB, ZC3H15, FAT1, DDX3Y, AIPL1, GATAD2A, ST13P4, SERHL2, NDOR1,
PKD2L2, SLC30A6, MT1X, QRICH1, YTHDF2, EIF3H, ZNF488, LRRC59, ABHD2, TSEN2, RPL7L1, ENPEP, TMEM167A, MINK1, PSME2, PCBP1, REEP5, GSAP, ALPP, DGCR2, ANK2, NECTIN4, GAB2, HNRNPH2, CKMT1B,
TRAIP, OMA1, TRIM6, PHETA1, ZBTB17, OXA1L, AFG3L2, ANP32E, TNPO1, DDX41, EXOC8, ATAD5, HSPA9, PRSS35, ZCCHC12, RELA, CYB561D1, DELE1, SCYL1, MDH2, DNAJC5G, AMIGO2, SLC25A38, RFNG, WASHC2A,
RNF103-CHMP3, SLC45A3, UTP15, B3GNT4, RTRAF, ARAP3, DDX55, DARS2, ALS2CL, RASGEF1C, ZBTB40, PPT2, ZNF12, BEST1, FKBP11, GRPEL2, ZNG1E, MRFAP1, METTL2B, BAZ1B, SDF2L1, FASTKD5, SIVA1, GNG5B, YBX3,
TSEN15, VPS54, BCAT1, DCAF13, HSPH1, MRPL34, IMPDH2, RPUSD1, LRRK1, MTMR14, BAZ2A, HNRNPA1, MYH9, RUNX1T1, NMD3, RCL1, RPS16, SLC4A11, EIF2D, PPP1R12B, TFAP2A, SLC13A4, JADE3, CTDSP2, PTAFR,
TATDN1, JMJD6, MEMO1, UBL3, ATL2, VSNL1, PTGES3, FAM162A, MRPS5, SUSD4, TTLL12, RIOX2, PALM2AKAP2, HS6ST2, EPRS1, AP1M1, MAP1A, MTFP1, MADD, SF3B2, TP53BP1, ELK4, PSMB5, CUL1, VMA21,
NSUN2, COMMD4, EEF2KMT, ZBTB5, KCNQ5, TUBGCP4, TGFBRAP1, CXXC1, NSD3, ZNF169, ST13P5, ZFYVE26, ERI3, HNRNPH1, LSG1, METAP1, TLL1, GPN2, RAVER1, SLC36A1, TFB2M, KYAT1, IGF2BP1, ANKDD1A, ZNF670,
WDR45B, NME2, MPV17, BRIX1, ALPI, GLUL, IPO8, ARL4A, PPID, SRSF8, KLHL20, MYO1E, SPRR2D, WDR17, SLC6A15, TBX1, RSAD2, DDX3X, PRKAG2, PPP1CB, CDR2L, PDXP, TMEM191B, MACF1, METTL13,
TRMT9B, SMARCB1, MTHFS, RNF43, TYW1B, PYGL, EDIL3, GNG5, FHIP2A, TRAPPC3, STXBP4, SPTAN1, PCNX1, MLXIPL, XTBD1, DNAJC14, SERPINB13, SRP54, HIGD2B, USP18, MDFIC, SET, NAGPA, RDH10, SIK3,
GCC1, MRPS17, RADIL, CALML4, SYNM, PAX3, SNF8, LRP12, LRAT, CDH11, DPYD, FKBP5, EEF1G, IPO5, SLC39A1, TRAPPC5, CDKN2AIP, TMED10, BRF2, TMEM222, SNU13, RIOK1, RABGGTA, POFUT3, ERLIN1,
HERPUD2, COQ2, ATP5MF, TCF3, SCPEP1, THEM4, MRM3, SAMD4A, MSL2, CRIM1, ADCK1, DBN1, CAMKK1, UBXN7, SLC6A6, ZIC5, MRPL1, RNF13, SCAMP2, PPP1R15B, TPT1, EXOC6, DDX1, UTP14C, CAMSAP2,
NKIRAS1, NUDT11, ICE2, IFRD2, AGPAT5, SLC9D1, DCTD, KRI1, AAAS, CDH7, POU4F1, RCHY1, IMP3, CUBN, ZNF420, ABTB2, SCMH1, DGKB, SOD2, MND1, NFASC, OGT, CHRNA5, MKRN2, DDHD1,
DHX15, SECISBP2, PLPP1, LOXL2, KCNQ4, POLR1C, UTP25, PXMP2, POLH, GMPR2, VDAC1, SLC35D1, TYRO3, TMEM63B, KLHL28, TRIM9, TCP1, TPT1P8, IFI27L1, KCNC1, DUSP9, ZNG1B, CDCA4, MRPL16, SPRR2F,
MAPKAPK2, MTERF4, CUEDC1, DMKN, SNX1, HDAC5, ERO1A, NOP56, SLC7A1, CLEC4E, GOLPH3, PCDH18, PURB, KIF4A, BTBD7, STEAP1B, TNPO3, MCOLN1, FGFR3, CBX4, IFFO2, ABCC4, HELLS, CLTA, CCDC71,
RAPGEF2, REXO2, MRC2, ABHD5, BCL2L2, HOXD13, CNOT7, HEATR1, CCND2, ZNF444, VARS1, PCNX3, CD14, WDR73, BAIAP2, CRYZ, GINS4, MOCS1, SF3A1, KCNS3, ARMH4, TMEM150A, HPSE, MAP4K5, CEP170,
MED26, DLAT, MTHFD1, CACNA2D1, GPAM, MTFR1, WASHC4, FANCL, TMX1, PPP2R2B, SERF2, ATRNL1, ADRA2C, SRM, NPHP3, PES1, USP44, UNC45A, POLE4, AMER3, KRT6C, MARK3, PIGH, ZFR, SERP1,
BRI3BP, TCAIM, DIS3L2, SEH1L, CCAR2, CA8, MACROH2A1, GLCCI1, GLDC, ASIC3, KBTBD3, IGFL4, ACTN1, ACAT1, VSIG1, EIF3L, REXO1, TTL, NRDC, MTCH2, ZMPSTE24, CACNA2D3, CDC42BPB, DEF6, FGL2,
MRPS30, DLX1, ATG2A, ZFR2, HDAC4, PUM1, PHLPP1, CYP1B1, EIF2B4, WARS2, SLC6A8, FGF20, ITGA5, NFKB1, INTS13, EIF5, FOXG1, NUTM2A, TPPP, RNF220, WSCD1, KLF4, CTSO, PELI1, PISD,
MTRF1, SAP25, FAM89B, TMEM177, KCTD2, TSGA10, SPICE1, IKBIP, CATSPERQ, PROM2, PPIB, CCM2, CDC23, LUZP1, ZNF398, GPATCH11, ERF, UFSP1, ETV4, EHMT2, ENTPD4, ESS2, TFDP2, LSM12, WDR43,
ACOT2, H2AC7, ARPC3, NOL9, RPL17, RNF139, SGF29, ASB6, PPP2R3C, USP9Y, SCN2B, BARX2, ATP6V1H, MYH3, PPP3R1, SNW1, KCTD15, PARP8, RRM2, ZPR1, OSBP, TM2D1, BUD23
